Organism: Rattus norvegicus
Source: miEAA, miRBase Seed family mature

microRNAs (1):
- rno-miR-26a-3p

microRNA set: CUAUUCU
